# RAB3GAP2

Organism: Homo sapiens
Source: miEAA, miRTarBase mature

microRNAs (10):
hsa-miR-136-3p, hsa-miR-889-5p, hsa-miR-4735-5p, hsa-miR-4668-3p, hsa-miR-374a-3p, hsa-miR-135a-5p, hsa-let-7b-5p, hsa-miR-323a-3p, hsa-miR-135b-5p, hsa-miR-34a-5p
